# guanfacine hydrochloride

Organism: Homo sapiens
Source: DSigDB
Evidence: text mining of abstracts

Genes named with it (1):
- CDT1 (chromatin licensing and DNA replication factor 1): PMID 21931492, 21931492, 21931492, 20166790, 20166790
